leukocyte degranulation
Homo sapiens, Gene Ontology annotations

The regulated exocytosis of secretory granules by a leukocyte.

Identifier: GO:0043299
Synonyms: immune cell degranulation; immune cell granule exocytosis; leucocyte degranulation; leukocyte granule exocytosis
Parent terms: is a immune effector process; is a regulated exocytosis; is a establishment of localization in cell
Child terms with annotated genes: mast cell degranulation (22); eosinophil degranulation (5); neutrophil degranulation (4); cytotoxic T cell degranulation (4); natural killer cell degranulation (5)
Aspect: biological process
Evidence codes: TAS traceable author statement

Genes annotated directly (1):
- HCK (HCK proto-oncogene, Src family tyrosine kinase): involved in, TAS PMID:18538446

Further genes annotated to more specific terms (34):
- ANXA3 (annexin A3)
- BTK (Bruton tyrosine kinase)
- CBL (Cbl proto-oncogene)
- CCL3 (C-C motif chemokine ligand 3)
- CHGA (chromogranin A)
- CLNK (cytokine dependent hematopoietic cell linker)
- CORO1A (coronin 1A)
- FCER1A (Fc epsilon receptor Ia)
- FCGR3A (Fc gamma receptor IIIa)
- GNAI1 (G protein subunit alpha i1)
- GNAQ (G protein subunit alpha q)
- GPR15LG (G protein-coupled receptor 15 ligand)
- GRP (gastrin releasing peptide)
- IGHE (immunoglobulin heavy constant epsilon)
- KIT (KIT proto-oncogene, receptor tyrosine kinase)
- KLRF2 (killer cell lectin like receptor F2)
- LYN (LYN proto-oncogene, Src family tyrosine kinase)
- MILR1 (mast cell immunoglobulin like receptor 1)
- MRGPRX2 (MAS related GPR family member X2)
- NKG7 (natural killer cell granule protein 7)
- NR4A3 (nuclear receptor subfamily 4 group A member 3)
- PIK3CD (phosphatidylinositol-4,5-bisphosphate 3-kinase catalytic subunit delta)
- PIK3CG (phosphatidylinositol-4,5-bisphosphate 3-kinase catalytic subunit gamma)
- RAB44 (RAB44, member RAS oncogene family)
- S100A13 (S100 calcium binding protein A13)
- SCN11A (sodium voltage-gated channel alpha subunit 11)
- SLC18A2 (solute carrier family 18 member A2)
- SNAP23 (synaptosome associated protein 23)
- STX11 (syntaxin 11)
- STXBP2 (syntaxin binding protein 2)
- STXBP3 (syntaxin binding protein 3)
- VAMP2 (vesicle associated membrane protein 2)
- VAMP7 (vesicle associated membrane protein 7)
- VAMP8 (vesicle associated membrane protein 8)
